# positive regulation of transcription regulatory region dna binding

Organism: Homo sapiens
Source: Harmonizome dataset GO Biological Process Annotations
Set type: biological process
Association: gene-biological process associations from curated gene annotations
Measurement: association by literature curation

Any process that activates or increases the frequency, rate or extent of transcription regulatory region DNA binding. (Gene Ontology, GO_2000679)

Genes (9):
- NEUROD1 (neuronal differentiation 1)
- PARP1 (poly(ADP-ribose) polymerase 1)
- PARK7 (Parkinsonism associated deglycase)
- HMGA2 (high mobility group AT-hook 2)
- HAND2 (heart and neural crest derivatives expressed 2)
- TWIST1 (twist family bHLH transcription factor 1)
- TRAF6 (TNF receptor associated factor 6)
- GATA3 (GATA binding protein 3)
- TGFB1 (transforming growth factor beta 1)

Link: http://amigo.geneontology.org/amigo/term/GO:2000679
